g01
Homo sapiens, Harmonizome dataset GeneRIF Biological Term Annotations

Set type: biological term
Association: gene-biological term associations from literature-supported statements describing functions of genes
Measurement: association by literature curation

Genes (7):
CDKN1B, CRH, MYBL2, PKMYT1, PPARD, RPL11, RRM1
